Chromosome 13
Rattus norvegicus, miEAA, miRBase Chromosomes precursor

microRNAs (19):
- rno-mir-128-1
- rno-mir-135b
- rno-mir-181a-1
- rno-mir-181b-1
- rno-mir-1843b
- rno-mir-194-1
- rno-mir-199a
- rno-mir-205
- rno-mir-214
- rno-mir-29b-3
- rno-mir-29c-2
- rno-mir-3120
- rno-mir-3473
- rno-mir-350-1
- rno-mir-350-2
- rno-mir-3556b-2
- rno-mir-3570
- rno-mir-488
- rno-mir-664-2
